GO term: ubiquitin-like modifier activating enzyme activity
Species: Homo sapiens
Database: Gene Ontology annotations
Description: Catalysis of the activation of small proteins, such as ubiquitin or ubiquitin-like proteins, through the formation of an ATP-dependent high-energy thiolester bond.
Identifier: GO:0008641
Parent terms: is a ligase activity, forming carbon-sulfur bonds; is a catalytic activity, acting on a protein; is a ATP-dependent activity
Child terms with annotated genes: ubiquitin activating enzyme activity (3); Atg12 activating enzyme activity (1); Atg8 activating enzyme activity (1); FAT10 activating enzyme activity (1); NEDD8 activating enzyme activity (2); ISG15 activating enzyme activity (1); SUMO activating enzyme activity (2); URM1 activating enzyme activity (1); UFM1 activating enzyme activity (1)
Aspect: molecular function
Evidence codes: IEA electronic annotation

Genes annotated directly: enables, IEA (10):
- ATG7 (autophagy related 7)
- MOCS3 (molybdenum cofactor synthesis 3)
- UBA6 (ubiquitin like modifier activating enzyme 6)
- UBA7 (ubiquitin like modifier activating enzyme 7)
- NAE1 (NEDD8 activating enzyme E1 subunit 1)
- SAE1 (SUMO1 activating enzyme subunit 1)
- UBA3 (ubiquitin like modifier activating enzyme 3)
- UBA5 (ubiquitin like modifier activating enzyme 5)
- UBA2 (ubiquitin like modifier activating enzyme 2)
- UBA1 (ubiquitin like modifier activating enzyme 1)
